B cells, Heart
Mus musculus, singleCellBase

Subtypes: Immature B cells
Papers: Single-Cell RNA-Seq Reveals the Transcriptional Landscape and Heterogeneity of Aortic Macrophages in Murine Atherosclerosis | Atlas of the Immune Cell Repertoire in Mouse Atherosclerosis Defined by Single-Cell RNA-Sequencing and Mass Cytometry | Macrophage-derived netrin-1 promotes abdominal aortic aneurysm formation by activating MMP3 in vascular smooth muscle cells | Self-renewing resident cardiac macrophages limit adverse remodeling following myocardial infarction | Single-cell expression profiling reveals dynamic flux of cardiac stromal, vascular and immune cells in health and injury
Tissue: Heart

Markers, PMID 29545365 (4):
- Cd79a (CD79A antigen (immunoglobulin-associated alpha))
- Cd79b (CD79B antigen)
- Ly6d (lymphocyte antigen 6 family member D)
- Mzb1 (marginal zone B and B1 cell-specific protein 1)

Markers, PMID 29545366 (6):
- Cd19 (CD19 antigen)
- H2-Ab1 (histocompatibility 2, class II antigen A, beta 1)
- Itgam (integrin alpha M)
- Kit (Kit proto-oncogene receptor tyrosine kinase)
- Ptprc (protein tyrosine phosphatase receptor type C)
- Spn (sialophorin)

Markers, PMID 30479344 (1):
Cd19

Markers, PMID 30538339 (4):
Cd79a, Ly6d, Ptprcap, Cd79b

Markers, PMID 30912746 (2):
- Cd79a (CD79A antigen (immunoglobulin-associated alpha))
- Ms4a1 (membrane-spanning 4-domains, subfamily A, member 1)

Markers, PMID 30943771 (3):
Cd19, Cd79a, Ptprc

Markers, PMID 31945014 (1):
- Cd19 (CD19 antigen)

Markers, PMID 32013057 (35):
- Pik3ap1 (phosphoinositide-3-kinase adaptor protein 1)
- Ptprc (protein tyrosine phosphatase receptor type C)
- Stap1 (signal transducing adaptor family member 1)
- Cr2 (complement receptor 2)
- Fchsd2 (FCH and double SH3 domains 2)
- Cacna1e (calcium channel, voltage-dependent, R type, alpha 1E subunit)
- Ralgps2 (Ral GEF with PH domain and SH3 binding motif 2)
- Ccnd3 (cyclin D3)
- Itga4 (integrin alpha 4)
- Ikzf1 (IKAROS family zinc finger 1)
- Arhga
- Clec2g (C-type lectin domain family 2, member g)
- Satb1 (special AT-rich sequence binding protein 1)
- Bcl11a (BCL11 transcription factor A)
- Rhoh (ras homolog family member H)
- Foxp1 (forkhead box P1)
- Tmem163 (transmembrane protein 163)
- Cmah (cytidine monophospho-N-acetylneuraminic acid hydroxylase)
- Pou2af1 (POU domain, class 2, associating factor 1)
- Ikzf3 (IKAROS family zinc finger 3)
- Coro2a (coronin, actin binding protein 2A)
- Btk (Bruton agammaglobulinemia tyrosine kinase)
- Slamf6 (SLAM family member 6)
- Inpp5d (inositol polyphosphate-5-phosphatase D)
- Runx1 (runt related transcription factor 1)
- Kynu (kynureninase)
- Swap70 (SWA-70 protein)
- Arhgef18 (Rho/Rac guanine nucleotide exchange factor 18)
- Syk (spleen tyrosine kinase)
- Pax5 (paired box 5)
- Stk17b (serine/threonine kinase 17b (apoptosis-inducing))
- Kcnq5 (potassium voltage-gated channel, subfamily Q, member 5)
- St6gal1 (beta galactoside alpha 2,6 sialyltransferase 1)
- Ly86 (lymphocyte antigen 86)
- Dock2 (dedicator of cyto-kinesis 2)

Markers, PMID 32130914 (2):
- Cd79a (CD79A antigen (immunoglobulin-associated alpha))
- H2-DMb2 (histocompatibility 2, class II, locus Mb2)

Markers, PMID 32384695 (4):
Rn45s, Uba52, Sptbn1, Cavin2

Markers, PMID 32431172 (1):
- Cd79a (CD79A antigen (immunoglobulin-associated alpha))

Markers, PMID 32431172 (3):
- Cd19 (CD19 antigen)
- Ighd (immunoglobulin heavy constant delta)
- Ms4a1 (membrane-spanning 4-domains, subfamily A, member 1)

Markers, PMID 32621799 (8):
Iglc1, Siglech, Igkc, Mzb1, Klk1, Ighm, Ly6d, Plac8

Markers, PMID 32689904 (3):
- Cd19 (CD19 antigen)
- Cd79a (CD79A antigen (immunoglobulin-associated alpha))
- Jchain (immunoglobulin joining chain)

Markers, PMID 32689904 (3):
Jchain, Cd79a, Cd19

Markers, PMID 32724455 (3):
- Cd79a (CD79A antigen (immunoglobulin-associated alpha))
- Cd79b (CD79B antigen)
- Ebf1 (early B cell factor 1)

Markers, PMID 32917889 (4):
Cd79b, Ms4a1, Cd19, Ighd
